microRNA set: GO0051593 response to folic acid
Species: Rattus norvegicus
Database: miEAA, miRWalk GO mature

microRNAs (3):
rno-miR-1-3p, rno-miR-16-5p, rno-miR-15b-5p
